RNF44 (Homo sapiens): relations recorded in curated interaction databases

RNF44 interacts with ARID5A (IntAct/BioGRID) [PMID 32296183]; BTNL3 (BioGRID) [PMID 33961781]; DAZAP2 (IntAct/BioGRID) [PMID 32296183]; HNF4A (BIND) [PMID 14988562]; KRTAP19-1 (IntAct/BioGRID) [PMID 32296183]; KRTAP19-5 (IntAct/BioGRID) [PMID 32296183]; KRTAP19-7 (IntAct/BioGRID) [PMID 32296183]; KRTAP21-2 (IntAct/BioGRID) [PMID 32296183]; KRTAP22-1 (BioGRID) [PMID 32296183]; KRTAP3-1 (IntAct/BioGRID) [PMID 32296183]; OXER1 (IntAct/BioGRID) [PMID 32296183]; RIGI (BioGRID) [PMID 32513696]; RUNX1 (BioGRID) [PMID 28536267]; SPMIP9 (IntAct/BioGRID) [PMID 32296183]; TENT5A (BioGRID) [PMID 32296183].